Organism: Homo sapiens
Source: Harmonizome dataset GO Biological Process Annotations 2015
Set type: biological process

Genes (109):
- RAB40AL (RAB40A like)
- PACS2 (phosphofurin acidic cluster sorting protein 2)
- AMN (amnion associated transmembrane protein)
- KCNIP3 (potassium voltage-gated channel interacting protein 3)
- RAB34 (RAB34, member RAS oncogene family)
- SPTBN1 (spectrin beta, non-erythrocytic 1)
- EPB41L3 (erythrocyte membrane protein band 4.1 like 3)
- KIF13A (kinesin family member 13A)
- RAB37 (RAB37, member RAS oncogene family)
- RAMP1 (receptor activity modifying protein 1)
- INPP5K (inositol polyphosphate-5-phosphatase K)
- RAMP3 (receptor activity modifying protein 3)
- CAV1 (caveolin 1)
- RAPGEF2 (Rap guanine nucleotide exchange factor 2)
- RAB40C (RAB40C, member RAS oncogene family)
- GOLPH3 (golgi phosphoprotein 3)
- EHD2 (EH domain containing 2)
- DENND4C (DENN domain containing 4C)
- VAMP2 (vesicle associated membrane protein 2)
- STXBP1 (syntaxin binding protein 1)
- LIN7B (lin-7 cell polarity scaffold B)
- ZFYVE27 (zinc finger FYVE-type containing 27)
- ANK3 (ankyrin 3)
- MYO5A (myosin VA)
- MACF1 (microtubule actin crosslinking factor 1)
- PIGW (phosphatidylinositol glycan anchor biosynthesis class W)
- AKT2 (AKT serine/threonine kinase 2)
- ABCA12 (ATP binding cassette subfamily A member 12)
- VAMP4 (vesicle associated membrane protein 4)
- PRKG2 (protein kinase cGMP-dependent 2)
- FGF13 (fibroblast growth factor 13)
- GAS6 (growth arrest specific 6)
- FCER1G (Fc epsilon receptor Ig)
- RAB3C (RAB3C, member RAS oncogene family)
- BBS2 (Bardet-Biedl syndrome 2)
- RAB8B (RAB8B, member RAS oncogene family)
- MYL12A (myosin light chain 12A)
- P2RY1 (purinergic receptor P2Y1)
- RAMP2 (receptor activity modifying protein 2)
- RAB10 (RAB10, member RAS oncogene family)
- EHD3 (EH domain containing 3)
- RAB3D (RAB3D, member RAS oncogene family)
- VAMP3 (vesicle associated membrane protein 3)
- CALCR (calcitonin receptor)
- GOLGA4 (golgin A4)
- MAP7 (microtubule associated protein 7)
- CRB3 (crumbs cell polarity complex component 3)
- VAMP7 (vesicle associated membrane protein 7)
- PDZD11 (PDZ domain containing 11)
- PALM (paralemmin)
- RAB40A (RAB40A, member RAS oncogene family)
- NSF (N-ethylmaleimide sensitive factor, vesicle fusing ATPase)
- BLZF1 (basic leucine zipper nuclear factor 1)
- RAB40B (RAB40B, member RAS oncogene family)
- PACS1 (phosphofurin acidic cluster sorting protein 1)
- CAV3 (caveolin 3)
- TNIK (TRAF2 and NCK interacting kinase)
- ZDHHC23 (zDHHC palmitoyltransferase 23)
- PLEKHF1 (pleckstrin homology and FYVE domain containing 1)
- RAB3B (RAB3B, member RAS oncogene family)
- ATP1B3 (ATPase Na+/K+ transporting subunit beta 3)
- RAB15 (RAB15, member RAS oncogene family)
- SCN3B (sodium voltage-gated channel beta subunit 3)
- RAC1 (Rac family small GTPase 1)
- DPP6 (dipeptidyl peptidase like 6)
- RAB26 (RAB26, member RAS oncogene family)
- TMED2 (transmembrane p24 trafficking protein 2)
- TSC2 (TSC complex subunit 2)
- RAP2A (RAP2A, member of RAS oncogene family)
- PTCH1 (patched 1)
- SYS1 (SYS1 golgi trafficking protein)
- BSG (basigin (Ok blood group))
- MYADM (myeloid associated differentiation marker)
- DLG1 (discs large MAGUK scaffold protein 1)
- ANXA2 (annexin A2)
- RAB8A (RAB8A, member RAS oncogene family)
- ANK2 (ankyrin 2)
- TESC (tescalcin)
- ATP1B1 (ATPase Na+/K+ transporting subunit beta 1)
- BAG4 (BAG cochaperone 4)
- RAB3A (RAB3A, member RAS oncogene family)
- GOLGA7 (golgin A7)
- RAPGEF6 (Rap guanine nucleotide exchange factor 6)
- ADIPOQ (adiponectin, C1Q and collagen domain containing)
- KCNIP4 (potassium voltage-gated channel interacting protein 4)
- KRT18 (keratin 18)
- C2CD5 (C2 calcium dependent domain containing 5)
- CLIP1 (CAP-Gly domain containing linker protein 1)
- PIP5K1A (phosphatidylinositol-4-phosphate 5-kinase type 1 alpha)
- GCC2 (GRIP and coiled-coil domain containing 2)
- ZDHHC22 (zDHHC palmitoyltransferase 22)
- CDH1 (cadherin 1)
- NKD2 (NKD inhibitor of Wnt signaling pathway 2)
- LIN7A (lin-7 cell polarity scaffold A)
- VAMP5 (vesicle associated membrane protein 5)
- OPTN (optineurin)
- GPR158 (G protein-coupled receptor 158)
- ARFRP1 (ARF related protein 1)
- PPIL2 (peptidylprolyl isomerase like 2)
- DPP10 (dipeptidyl peptidase like 10)
- FCHO2 (FCH and mu domain containing endocytic adaptor 2)
- LIN7C (lin-7 cell polarity scaffold C)
- RAB31 (RAB31, member RAS oncogene family)
- EMP2 (epithelial membrane protein 2)
- BBS1 (Bardet-Biedl syndrome 1)
- RAB12 (RAB12, member RAS oncogene family)
- RAB11A (RAB11A, member RAS oncogene family)
- ANK1 (ankyrin 1)
- PRKCZ (protein kinase C zeta)

Gene set: protein localization to plasma membrane
A process in which a protein is transported to, or maintained in, a specific location in the plasma membrane. (Gene Ontology, GO_0072659)
Link: http://amigo.geneontology.org/amigo/term/GO:0072659
